Organism: Canis lupus familiaris
Source: Gene Ontology annotations
Aspect: biological process
Evidence codes: IEA electronic annotation

Genes annotated directly: involved in, IEA (5):
- DDR2 (discoidin domain receptor tyrosine kinase 2)
- MUSTN1 (musculoskeletal, embryonic nuclear protein 1)
- NPR2 (natriuretic peptide receptor 2)
- SLC26A2 (solute carrier family 26 member 2)
- STC1 (stanniocalcin 1)

GO term: chondrocyte proliferation
The multiplication or reproduction of chondrocytes by cell division, resulting in the expansion of their population. A chondrocyte is a polymorphic cell that forms cartilage.
Identifier: GO:0035988
Synonyms: cartilage cell proliferation; chondrocyte cell proliferation
Parent terms: is a cell population proliferation
